meiotic DNA double-strand break formation
Schizosaccharomyces pombe, Gene Ontology annotations

The cell cycle process in which double-strand breaks are generated at defined hotspots throughout the genome during meiosis I. This results in the initiation of meiotic recombination.

Identifier: GO:0042138
Parent terms: is a DNA metabolic process; is a meiosis I cell cycle process
Child terms with annotated genes: meiotic DNA double-strand break formation involved in reciprocal meiotic recombination (5)
Aspect: biological process
Evidence codes: IBA biological aspect of ancestor; IEA electronic annotation; IMP mutant phenotype; NAS non-traceable author statement

Genes annotated directly (7):
- mre11 (Mre11 nuclease): involved in, IMP PMID:15654094; NAS PMID:22705791; IBA
- rec6 (meiotic recombination protein Rec6): involved in, IMP PMID:15238514
- rad50 (DNA repair protein Rad50): involved in, IMP PMID:12019258; IMP PMID:15654094; NAS PMID:22705791
- rec12 (DNA topoisomerase type II (DSB-forming) Rec12/Spo11): involved in, IMP PMID:15238514; IMP PMID:15654094; IBA
- rec10 (meiotic recombination protein Rec10): involved in, IMP PMID:16043696
- nbs1 (Mre11 complex BRCT domain subunit Nbs1): involved in, NAS PMID:22705791
- rec24 (meiotic recombination protein Rec24): involved in, IEA

Complexes and other annotated entities (1):
- MRN double-strand break repair complex: involved in, NAS PMID:22705791

Further genes annotated to more specific terms (5):
hop1, mde2, mug20, rec25, rec27
